# translation initiation factor binding

Organism: Schizosaccharomyces pombe
Source: Gene Ontology annotations
Aspect: molecular function
Evidence codes: IBA biological aspect of ancestor; IEA electronic annotation

Binding to a translation initiation factor, any polypeptide factor involved in the initiation of ribosome-mediated translation.

Genes annotated directly (7):
- tif306 (translation initiation factor eIF3f): enables, IEA; IBA
- rpb4 (DNA-directed RNA polymerase II subunit Rpb4): enables, IBA
- tif212 (translation initiation factor eIF2 beta subunit tif212): enables, IBA
- tif303 (translation initiation factor eIF3 core subunit c): enables, IEA
- tif302 (translation initiation factor eIF3 core subunit b): enables, IEA
- gle1 (nucleoporin Gle1): enables, IBA
- tif225 (translation initiation factor eIF2B epsilon subunit tif225): enables, IEA; IBA

Further genes annotated to more specific terms (2):
- tif5 (translation initiation factor Tif5)
- eap1 (eIF4E-associated protein Eap1)

Identifier: GO:0031369
Parent terms: is a protein binding
Child terms with annotated genes: eukaryotic initiation factor 4E binding (1); eukaryotic initiation factor eIF2 binding (1)
